Organism: Drosophila melanogaster
Source: FlyEnrichr library GO Molecular Function 2018
Set type: genes annotated to a Gene Ontology molecular function

Genes (10):
- CG9175 (uncharacterized protein)
- GAPsec (GTPase activating protein, SECIS-dependent read-through)
- lt (light)
- Rbsn-5 (Rabenosyn-5)
- Rilpl (Rab interacting lysosomal protein like)
- Rok (Rho kinase)
- Sec71 (Secretory 71)
- Vps8 (Vacuolar protein sorting 8)
- wash (washout)
- Whamy (WHAMM and JMY related)

Gene set: GTPase binding (GO:0051020)
